Compound: fenthion
Species: Homo sapiens
Database: DSigDB
Evidence: text mining of abstracts

Genes named with it (2):
- PALLD (palladin, cytoskeletal associated protein): PMID 21290936, 22910718, 22099679, 21570940, 23437552, 21870971
- AATF (apoptosis antagonizing transcription factor): PMID 22099679, 22539115, 22539115, 22539115, 20947656, 24052565
